beta-carotene metabolic process
Mus musculus, Gene Ontology annotations

The chemical reactions and pathways involving beta-carotene.

Identifier: GO:1901810
Synonyms: beta-carotene metabolism
Parent terms: is a carotenoid metabolic process; is a carotene metabolic process
Aspect: biological process
Evidence codes: IMP mutant phenotype

Genes annotated directly (1):
- Bco1 (beta-carotene oxygenase 1): acts upstream of or within, IMP (occurs in intestine) PMID:25701869
